# DNA-1,N6-ethenoadenine N-glycosylase activity

Organism: Schizosaccharomyces pombe
Source: Gene Ontology annotations
Aspect: molecular function
Evidence codes: IDA direct assay

Catalysis of the reaction: DNA with 1-N6-ethenoadenine + H2O = DNA with abasic site + 1-N6-ethenoadenine. This reaction is the removal of 1,N6-ethenoadenine by cleaving the N-C1' glycosidic bond between the target damaged DNA base and the deoxyribose sugar.

Genes annotated directly (1):
- mag1 (DNA-3-methyladenine glycosylase Mag1): enables, IDA PMID:21960007

Identifier: GO:0052820
Synonyms: 1,N(6)-ethenoadenine N-glycosylase activity; 1,N6-ethenoadenine glycosylase activity
Parent terms: is a alkylbase DNA N-glycosylase activity
